nuclear-transcribed mRNA catabolic process, nonsense-mediated decay
Danio rerio, Gene Ontology annotations

The nonsense-mediated decay pathway for nuclear-transcribed mRNAs degrades mRNAs in which an amino-acid codon has changed to a nonsense codon; this prevents the translation of such mRNAs into truncated, and potentially harmful, proteins.

Identifier: GO:0000184
Synonyms: mRNA breakdown, nonsense-mediated decay; mRNA catabolic process, nonsense-mediated; mRNA catabolism, nonsense-mediated; mRNA degradation, nonsense-mediated decay; nonsense-mediated mRNA decay; nuclear mRNA catabolic process, nonsense-mediated decay
Parent terms: is a nuclear-transcribed mRNA catabolic process
Child terms with annotated genes: nuclear-transcribed mRNA catabolic process, 3'-5' exonucleolytic nonsense-mediated decay (1)
Aspect: biological process
Evidence codes: IBA biological aspect of ancestor; IDA direct assay; IEA electronic annotation; IMP mutant phenotype; ISS sequence or structural similarity

Genes annotated directly (8):
- pym1 (PYM homolog 1, exon junction complex associated factor): involved in, ISS
- upf1 (UPF1 RNA helicase and ATPase): acts upstream of or within, IMP PMID:19414594 | involved in, IMP PMID:21227923; IEA; IBA
- upf2 (UPF2 regulator of nonsense mediated mRNA decay): involved in, IEA
- smg6 (SMG6 nonsense mediated mRNA decay factor): acts upstream of or within, IDA PMID:19414594 | involved in, IBA; IEA
- nbas (NBAS subunit of NRZ tethering complex): acts upstream of or within, IMP PMID:21227923
- pnrc2 (proline-rich nuclear receptor coactivator 2): involved in, ISS; IBA
- dhx34 (DExH-box helicase 34): acts upstream of or within, IMP PMID:21227923
- upf3a (UPF3A regulator of nonsense mediated mRNA decay): involved in, IEA

Genes annotated directly: involved in, IBA (4):
magoh, pnrc1, smg5, smg7

Genes annotated directly: involved in, IEA; IBA (4):
smg1, smg8, smg9, upf3b

Further genes annotated to more specific terms (1):
- skic8 (SKI8 subunit of superkiller complex)
